# Aplasia of the distal phalanx of the 3rd finger

Organism: Homo sapiens
Source: Human Phenotype Ontology gene annotations

Absence of the distal phalanx of the middle (3rd) finger.

Genes with this phenotype in their diseases (1):
- NSDHL (NAD(P) dependent 3-beta-hydroxysteroid dehydrogenase NSDHL): CHILD syndrome (OMIM:308050, 1/1)

Identifier: HP:0009429
Synonyms: Absent of the outermost bone of the middle finger
Parent terms: is a Aplasia/Hypoplasia of the distal phalanx of the 3rd finger; is a Aplasia of the 3rd finger; is a Aplasia of distal finger phalanx
